# ELF1_MCF-7_hg19_1 (part 3 of 3)

Organism: Homo sapiens
Source: Harmonizome dataset ENCODE Transcription Factor Binding Site Profiles
Set type: transcription factor binding site profile
Association: gene-transcription factor binding site profile associations by binding of transcription factor near transcription start site of gene in cell line
Measurement: transcription factor DNA-binding by ChIP-seq

Genes, continued:
RPL26, STARD13, KAAG1, DCPH1, KCTD21, NUP107, COX4I1, PANX1, ZNF432, TAB3, ENSA, CCDC51, ABHD15, CCDC7, ORC5, STK11IP, HSBP1, ARHGAP19, SSNA1, RSRP1, TBC1D10A, GAS2L1, FTSJ3, CASC2, LONP2,
DLEU2, SMCR8, MRPL23, WDR24, DCK, ASTL, EXOSC6, RPN1, ERICH6, CENPB, GLB1L, ARMC1, TMEM41B, NUDT15, POLD4, CPTP, RTRAF, NDRG1, ZNF610, PCOTH, SPPL2A, CLP1, ZNF473CR, CT62, PER2,
SSR4P1, APOM, IAH1, IFI35, BTBD1, RAB5C, CYB5A, PLS1, LSM6, MRPL42, SNRNP70, SNORD12C, SLC9A8, SAMD8, AGBL3, VMA21, L2HGDH, MCC, AHI1, PSMA3-AS1, TRIM11, LPIN3, SNUPN, ABHD11, PLEKHH1,
PACRG, ORAI2, CAPRIN1, TMEM50A, TARS1, KIAA0232, SACK1B, LINC00273, VTRNA1-2, TNFRSF12A, CCDC32, NUP133, ZNF85, MC1R, NUMB, ATP9A, CLEC11A, EIF3M, RAB10, ZNF815P, HMG20A, ZKSCAN4, CIAPIN1, ANKMY2, ZNF808,
NUP43, EOMES, SBNO2, TTF2, CATSPERD, ZNF496, PIEZO1, NDUFAF3, DDX27, SLC16A6, RNF170, ATP13A2, CD2AP, H3C6, METTL4, LYSET, TWNK, RANGAP1, SLC39A9, KAT8, LOC440117, CARD9, PEMT, C1RL, AP4E1,
PRPF6, PRADC1, LOC100128398, PRKAB2, SERINC5, PARS2, PIP5KL1, NUDCD1, SLC35B3, IRF1, USP33, GULP1, RNF40, RPS3, TOB1, DAP3, GET4, RAB4B, PSMC3, C8orf48, FOXK2, PIGN, ZNF486, RMC1, PTRH2,
SLC30A5, ABHD3, ADAMTS19, COPB1, RCAN1, C14orf119, ZNF81, SGSM2, BAG1, NUMA1, SNAP23, COX16, MORN5, EIF2AK1, TLE1, PAK4, CCDC28A, TMED7-TICAM2, ODAD4, PDE6D, NR2F2, CAMK2D, PACC1, RHPN1, CDCA7L,
THAP7, MIR1539, AMD1, MTMR4, OSTM1, PROS1, MED21, PDS5A, USO1, NIBAN2, BEND6, SNORA71D, RPS17, ADAR, H2AC6, RPS26, STUB1, RNF113A, DIDO1, RAB33B, C2orf42, SLC38A6, RIN1, LRRC57, ICE1,
C5orf15, SH2D4B, MIR4749, EARS2, NOL7, ELOVL1, PAXX, ATOSA, CFAP298, ZNF569, SLC25A11, LOC728323, MCRIP1, CENPQ, CORO2B, ORAI3, ZNF598, POM121L2, EHD3, H2AZ1, DCLRE1C, EMC6, MIR4513, TMEM62, ASB6,
MICOS13, AFG2A, DCAF8, FRG1, GUF1, CDC25B, LRCH4, IFI27L1, CIAO3, TMF1, HTR5A, PBLD, KIF22, LOC100272217, RBM25, SLC25A4, PC, DHDDS, MIR3913-2, DCAF7, CD276, HDHD2, MKKS, ADAT3, ARID3B,
FAM174B, ADGRF4, TMX4, ZNF430, UBALD1, ZNF341, HMGN1, MRPL46, TTC5, ZNF446, CBX1, ADAMTS3, SLC27A4, VAPB, BBS10, LOC643770, FAM216A, CHPF2, FGD6, PHRF1, LINC02897, KDM4C, SIPA1L3, SNHG7, CLTC,
AXDND1, SRR, MYL12B, C20orf203, ACTN1, HECTD1, DHX36, ZDHHC23, SEC24C, KIF21A, FLNB, SOS2, LYAR, UTP15, MAU2, BCLAF1, ZNF202, PTRHD1, FBXL17, SPECC1, DMXL2, SLC30A9, BRME1, KATNB1, SCAI,
GANAB, SLMAP, TMCC2, GTSE1, ECHDC1, ID2, SYPL1, SGTA, SGSM3, COMMD1, VPS50, SPAG8, TIGD7, STAT2, LPP, ZNF180, MSL2, KIZ, DPH7, ZNF701, NDUFAF6, NAT14, ZNF213, SLC67A1-AS, CELF3,
ELP3, PARP4, FLJ33534, SSR2, RPL7A, METTL3, UBA2, EFR3B, PTPN21, COQ5, TRIM25, PTCD3, DDB1, HCG11, DPP3, METTL26, LARS2, AP3S2, KDELR2, MRPS31, STX16-NPEPL1, ZWINT, PSMB1, C8orf82, SEC63,
GNAI2, GEMIN8, NICN1, FZR1, HECTD3, HNRNPF, UBAC1, RHBDF1, TCP1, THOC2, NSUN6, EPHB1, RBIS, MIR3913-1, ACTRT3, HECA, TMEM11, HSD17B4, MTBP, SIRT6, BRIX1, IGF2R, TUBE1, FKTN, AK3,
COX6A1, SACK1H, IPO8, GBF1, TTC1, ARFGEF1, OTUD1, STK36, VPS72, RPUSD1, NSMCE2, FKBP10, FRAT2, ZCCHC4, ZNF738, SNHG8, LOC100131691, NME3, MED31, IDNK, PHF20L1, ZNF449, RNF214, ZNF101, EIF2B2,
HASPIN, TAX1BP3, LYPD6, ITGB8, TYMS, IBTK, KAT6B, GET1, MTHFSD, IBA57, ZNF829, GGCT, RPA1, SMG7, SCO1, LHFPL5, NASP, ARL6IP1, NT5DC1, MTMR1, GLIPR1L2, HIVEP2, MSH2, MCM4, NIP7,
MTMR6, ZNF181, TYW1, REL, GORASP2, TSC1, PPP1R3E, SNRPD3, TMEM38A, YPEL3, IFT81, CGRRF1, ZNF18, MRPL52, MRPL54, SEC16A, MIR3661, INTS9, U2AF1, SPATA2L, CAND1, ZNF182, PABPN1, ECE2, RNF224,
TAFAZZIN, KMT5C, MIR4470, HOXC11, HIRIP3, DPH1, KPNB1, MYH7B, OSTC, CALHM2, CCAR2, SSR1, NBR2, CDIN1, GSTK1, ZNF564, ERG28, LINC01011, ATP5MC2, SNX7, TRIL, H3C11, TM2D3, ZFAND2A, UVRAG,
FAM43A, ZNF530, MAFG-AS1, CREB3, TCHP, RRP12, BBS9, ATP5MJ, PRMT2, EEF1AKMT2, DCAF5, MRPS33, ZCCHC7, PDCD5, ME2, PTP4A1, TOMM20L, RPL21P28, MTERF4, SIGIRR, PNKP, MIR4678, SLC37A2, RPRD1B, RNF41,
DNAJC16, EXOC5, NCALD, RBM23, LOC644961, PSRC1, GYS1, ROCK1, RELL2, SLBP, POFUT2, UBR5, MSANTD2, ZNF625, LRATD2, C8G, PICALM, TFAP2C, GRM1, COG1, ADO, BLOC1S2, H4C3, CCNT1, YBEY,
JMJD6, ME1, LENG9, ANKS3, TCP11L2, MRPL38, TOM1L2, RPS6KB2, CCDC14, TBCEL, HERC6, MON2, SSB, PDK2, MIR1282, PLSCR1, SLC41A1, KRAS, SH3BGR, HNRNPH1, ATP6V1H, FER, MAP4K5, PBK, PPM1H,
SMARCAD1, PPCDC, TMPPE, SLC66A3, ITPKA, SAMD12, EGFEM1P, HDDC2, SPAG5, EXOSC1, HPS4, SP110, CCNE2, INPP5F, SLC35D2, TRMO, RIC8B, CCT6A, COQ8B, TRDMT1, HNRNPL, SPINDOC, DNAJC1, THNSL2, PRMT6,
ZNF552, PPP1R9B, IRF2BP1, VPS28, PPFIA3, C19orf44, SUZ12P1, SNRPG, MTERF3, NABP2, PPAN-P2RY11, RAE1, AKAP17A, SRA1, NDUFA8, CAPRIN2, MAK16, ST13, COMMD6, CYBC1, MGST2, DLGAP5, POLR3GL, NUDT1, FLAD1,
ACOX3, SLC38A10, S100A11, EPHB4, ZNF331, PIGB, KIAA0825, CAV2, ZNF549, COX14, ANKRD13D, IGSF9, PFDN5, SEMA6A, BRMS1, C19orf81, SNORA78, SNAPC5, MRPL33, RPLP2, KLHL18, SH3GLB2, PIM3, NOL8, PNN,
ACTB, STK26, RNF216P1, PMF1-BGLAP, SLC35G1, DALRD3, EFEMP2, SNAP29, EDRF1, CAMP, BORCS5, C6orf141, ACLY, TMEM243, FER1L4, NCOA2, SPATA4, IKBKE, RNASEH2B, TNKS, SLC35B4, GGACT, DIAPH3, GPX4, NIF3L1,
AZIN1, NRDC, DDX54, SDHAF2, PXMP2, GEMIN4, VPS37B, PYY2, MIGA1, NHERF1, PIGC, LOC150776, SASS6, ATXN2, CFL2, PGAP3, ABCB10, MTTP, SUMO3, SNORD105, NCEH1, MIR3193, ZMAT3, PLEKHM1P1, EID1,
CTDNEP1, REV3L, KCTD2, MEIS2, DNAJB2, HDAC4, DTX3L, NT5DC2, CUL9, ERMARD, SELENBP1, CEP350, EIF2B4, PNPLA7, SRSF8, ACBD5, PPP1CB, ABRAXAS2, PRSS22, NFE2L2, C20orf96, DNAAF11, SEC22B, MIR3648-1, ZNF274,
SIVA1, RNF7, RSRC1, PCYOX1L, ILDR1, DBF4, ESCO2, ZNF160, RBM12B, FEM1B, C1D, PGGT1B, ARRDC1, MRPL30, RMDN1, ADIRF, ZNHIT3, KDM1A, RPLP1, HMGN4, CYSRT1, MRPL19, PGRMC2, HES1, AHDC1,
ZMAT2, FERRY3, USP8, NUCB2, LINC00226, GTF2A2, SUCLG1, BCL11B, NCKAP1, RNF144B, AARSD1, PMS1, SEMA3E, ATM, THNSL1, SEPTIN2, MKNK1, MTFR1, AIRIM, PKN2, RSU1, PCDH9, KNSTRN, JOSD2, UBAP2,
TMOD3, THOC6, ABCE1, SH3GLB1, ASB16-AS1, SMU1, TMEM259, GRPEL2, SKAP2, DNAJC2, CDK5RAP2, DNAJC19, RALGPS1, SEC61A2, CCDC121, UQCC5, CCDC61, NCK1, USP35, HADHA, MRPL11, TRAF6, TSNARE1, GPAM, ENTPD3-AS1,
NDE1, ZFP69B, AIFM2, USP48, CAPS2, PPAN, FDFT1, DKK1, ASPSCR1, RTKN2, TPRA1, COX20, CXCL8, LINC00111, IDUA, LOC100506023, G6PD, FRAT1, LOC148413, LOC100129361, DHPS, STIL, ADAMTS9, AGGF1, TTC17,
MIR3912, SP3, MYO5C, METTL8, LCN8, PTK2B, DORIP1, ACBD7, DTWD1, ETFA, SIX5, PRR29, NPRL3, ERGIC1, DMRT2, STRA13, LSM4, ZNF148, DCTN4, LOC100131564, DANCR, NRBF2, WASF2, CCDC15, ZNF668,
PITPNB, MPDU1, SNW1, PRR11, DCBLD2, IREB2, ESRP2, MAFB, KIAA0586, EXTL3, DNAAF4-CCPG1, GPAA1, SNHG6, BCKDHA, PRLR, ACTL6A, POLR2I, NMB, TMEM40, DENND6B, ERCC6L2-AS1, ZNF397, LAD1, CLDND1, UBE2E3,
MED20, PHB2, RFESD, DNAJC15, SIRT5, ZNF528, PIKFYVE, ZNF568, MBTD1, PCDHAC2, ZNF721, CARD19, TRMT44, LOC100507373, CDC37L1, MUC5B, MPHOSPH6, JUP, TEF, TES, UBQLN1, AGRN, GART, TROAP, RPS7,
NFYB, ZNF706, IFT88, STARD4, EPS15L1, TEPSIN, CHIC2, HEXD, KIAA0319L, TGFBRAP1, SETX, MAN1A1, DNAJA2, ANKRD31, ANO9, LYRM1, PFN1, PHF11, DPH5, PFKFB3, P2RY2, TAF1A, COX15, MYCBP, CCDC77,
ZNF138, AMN1, PTOV1, SECISBP2L, RAD9B, GMPPA, SNRPF, ARL4A, DENND1B, MIR3684, SNX8, MEX3B, KIF15, SNORA13, ZRANB3, LAMTOR2, RPL32, JMJD8, SAAL1, SPRYD4, RPL17, NUP54, SMAD2, FAM53C, NRDE2,
KIF5C, RALGAPB, YES1, TGFA, CHORDC1, DDX19B, SETD5, ABCD3, SIN3A, POLR2F, LOC100131655, MIGA2, RANBP17, SEMA4B, SLC25A19, MACROD2, VOPP1, PAX5, IER5, EEF1AKMT3, GOLGA2, PCSK7, ATP6V0A2, FSD1L, MLPH,
SLC19A1, TPK1, WDR73, ZC3H18, MTIF2, AGFG2, MTRFR, PFKP, CDC73, HSPA5, OTUD6B, SNHG3, PRP4K, VPS13B, PMM2, DCAKD, CIB1, STPG1, RNF138, VAMP5, INO80E, NEMP2, NUDC, ZNF34, CEP97,
CALM1, PNKD, TXNDC15, OTUD4, RAB11A, SNORA26, RBM4B, KCNQ1OT1, EML4, CPSF2, TMEM91, MIR933, ATG101, UBE2D1, DAPK3, LARGE2, EDEM2, MRPL49, AHI1-DT, ISL2, TEX261, MPLKIP, HDAC2, DCTN2, ETFDH,
CTTN, EMC2, MCEE, EAPP, TMEM198B, ZFAT, UGGT1, SQSTM1, BNIP3L, CNTD1, CD9, UBXN8, SPOPL, INTS2, SMCO4, TADA1, SPTLC2, OR2A14, MVD, MIR638, SCO2, PSME4, MCM3AP, CENPBD1P, VWA8,
SUPT16H, LITAF, GFM2, PLEKHD1, DHFR, SYMPK, ZNF724, TMEM147, HNRNPUL1, DNAH14, GLI3, KIFAP3, GGPS1, GDPGP1, PLEKHB1, SYT8, EDA2R, GRB14, SAMD15, MTCH1, PIGL, XKR6, SETD4, NAA20, ALMS1,
CDCA3, GLRX2, ZNF23, FASTKD3, CBLB, CHP1, FBL, VPS53, PCED1A, ADISSP, RNF32, ZNF142, TRIM38, TMEM138, G3BP2, JUN, FAM177A1, SEL1L, ITGAV, BLOC1S5, TIGD1, ANKRD44, ELMOD3, CRYM, TRAFD1,
PRPF38A, FOXN2, ACP6, DCAF16, AADAT, MANF, LMBR1, JUND, BKGD, CBR4, ENPP5, ANKRD11, ZNF622, DCAF15, FOXK1, LZTS2, ZFYVE27, DDRGK1, WDR62, LOC100507053, U2SURP, NOP58, TERF2, CLASP1, NKTR,
RPS27, ACTR3, DISC1, ACVR1, CRLF3, ZNF134, SZT2, C1GALT1C1, CNNM3, WASL, RNF207, RNF19A, ZBTB6, BCDIN3D, CHERP, RAD23B, SCYL2, B4GALT7, ZNF737, IPO13, ENY2, TTC9, NHLRC1, CCDC71, DNASE2,
CDC27, MGRN1, RMND1, ZNF791, BHLHE40, KYAT1, GOLGA3, LRRC56, SPDEF, PCTP, FAM3A, CRYZ, CRAT, MEF2A, ARRDC1-AS1, TOR3A, NUP88, EMC9, ANKRD18A, TNFRSF10B, RALY, TEAD1, TRPM7, KIF3B, SLC26A2,
ACADM, CENPN, KIAA0040, PARPBP, SHTN1, RPS2, SAMM50, KMT5A, TCOF1, UBE2L3, ARHGEF3, FBF1, NPHP3-ACAD11, SEC61G, GFM1, CSAD, SLC45A4, PSMD12, RHOBTB3, POLM, AK1, LRRC14, MZB1, KIF26A, CD68,
YIPF5, MYH9, MBD1, BLOC1S5-TXNDC5, PMF1, MEGF9, KPTN, CHPF, MIR149, PIAS3, ABITRAM, SLC61A1, LOC100289495, CHD8, POLR3B, SEC24B-AS1, ZNF354B, ATP7B, ZNF799, LINC00029, GID8, NME2, SLC2A4RG, ZNF572, HLTF,
TMEM41A, MIR4686, MIR4434, CDH24, CIP2A, PDSS1, SCAF11, MIR3124, RIPK2, BCL7B, TMEM198, ST20-AS1, TBCB, SNORD101, CD46, NUP37, DTNA, FBXW8, DMTF1, TULP2, ARHGAP26, PURB, PCBP1-AS1, HCG18, NCAPG,
SMAP2, DCLRE1A, KCNAB2, IKZF5, DLL1, KLHL17, DUS4L, FAM133B, CCZ1, CCP110, UBFD1, KRT19, BAZ1A, PIM2, SNORA50C, RPL14, IL24, PCDHGB1, PHF21A, DNPEP, XRCC4, EIF4B, UBR7, WBP2, LOC728613,
NDUFC2, IL10RB, ZC3H12C, UXT, SLC4A1AP, BAZ2A, CKS1B, EIF4EBP2, THADA, GPRIN1, GLYCTK, POLR3G, ZNF862, GLI4, ZFP2, EGR3, CBL, ANAPC5, TXNL1, CTNNB1, TECR, RFC4, NDUFA1, NHLRC2, PMEPA1,
JARID2, ZSCAN22, SNIP1, ARPC5L, PLXNA2, NARS2, MIR3615, H3-3B, LOC391322, GGNBP2, PLOD3, C18orf32, LRRC23, FBXO4, RPL13A, MCM8, PAFAH1B2, MT1F, CCDC191, RABL2A, MAPK10, MTFP1, FYRD1, ARHGEF28, FBXO22,
ZC3H13, MTARC2, SYVN1, TPD52L2, MBTPS2, AP3B1, TFB1M, MRPL4, PLEKHA8P1, ACTR6, PLAA, ZNF276, YWHAG, HEATR5B, LRFN2, CDK6, NAA60, RABGGTA, NIPSNAP1, NXT2, SDHC, ZNF33B, EXOC3L1, DNAJC24, RPL27A,
CDKAL1, VMA12, HAX1, ZNRF2, EIF4ENIF1, ASCC2, ELOVL5, VKORC1, SF3B5, SPCS2, SNX33, ZNF689, DOCK8-AS1, ALDH7A1, PCNX3, LPXN, NAIF1, MFAP1, CXXC1, TFEB, PELI1, ZNF100, MTF2, KRI1, TPRG1L,
NAGK, MSH3, TP53, MVB12A, ULK4, GUSBP4, ZFC3H1, STRADB, UBAC2-AS1, PKP2, ZNF438, NKX2-8, BORCS7-ASMT, ERO1B, TUBGCP5, PSMD10, PSMB4, ZRSR2, ELAVL3, ELMO3, LTBR, PSMC5, PDXK, ALG11, PARN,
SNORD36C, EEF1B2, SLC25A1, MTHFD1, DUSP5, NELFA, ARPC1A, OSBP, MRPL16, EMD, FAM156A, PIK3R3, KARS1, NF1, SEC23A, NEMF, ZNF691, SIDT2, WDPCP, MIR3190, ALG3, ZEB1-AS1, SPATA33, RO60, LOC389247,
POLL, PWP2, PHTF2, NAAA, RBL2, WDR70, SART1, CTH, FAM120AOS, GNG3, CTCF, NAA16, RPL35, TOPORS, PRR12, CDK10, CEP57, C17orf58, CREB3L4, IFT25, KLHDC4, GCHFR, RELA, ROM1, DPY19L1,
KLF6, FCF1, KRT10-AS1, RBAK-RBAKDN, MOGS, ZDHHC7, APH1B, SLC36A1, TNPO3, ZNF764, AHSA1, PPP2R5C, CHCHD7, CNPY3, VPS37A, CELF1, MIR4519, TIMM22, CRADD, GSK3B, MAPKAPK3, PTPN23, ZNF670-ZNF695, BLOC1S6, DYRK1B,
HEMK1, ACOT13, SAPCD2, DUS3L, SNORD55, ING4, WDR43, UBL4A, ERCC5, ANKRD42, MED11, YME1L1, C2CD2L, THUMPD3, EHD4, ARMC7, MIR760, NPC2, PSME2, LOC155060, CPLANE2, FPGS, WDR31, ZNF554, PPIE,
ARL5B, MIR375, CFL1P1, TSPAN31, AURKAIP1, IPO7, TBC1D7, DPP8, RP9, WARS2, MED6, RACK1, MCU, ANGPTL5, ZKSCAN5, SKA3, KDM4D, C8orf76, KLHDC2, SNHG32, RINT1, SNHG20, LARP4, DUSP28, TSG101,
VRK2, CSTF2T, HBP1, CHDH, UBE3C, LMTK2, LOC100294362, ARF4, SMPD4, MPZL3, C12orf57, BCCIP, ZNF525, TAB2, GATD3, LOC100130950, SLC66A1LP, SERINC4, FAM219A, DRC4, TAGLN2, XPOT, ENO1-AS1, ACADVL, LACTB,
NHLRC3, ZNF736, AFG1L, BABAM1, ZBTB37, MIR23AHG, WRAP53, GOT1, DENR, ZBTB2, TYSND1, STX16, RMND5B, ZBTB34, GPR107, ATOX1, CLPX, SNORD36A, PIBF1, ZNF570, MLLT10, C1orf53, C1orf220, NIT1, NCBP3,
PNP, HCCS, SMUG1, SHOX2, FOXRED1, EIF3H, MIR4536-1, GSR, IGHMBP2, ALG10B, ZNF136, MARVELD1, MTR, MIR3153, KAT7, ADCY4, CBX8, ANKS1A, MIR611, NDUFAF8, SKP1, TMEM164, CST3, IL40, GJD3,
DDX41, CCT8, TMEM141, MIR4674, DUS1L, AKTIP, LOC642852, CUTA, LARS1, AKAP8, TASP1, PXMP4, AAMP, DOCK6, RPL9, LATS2, HNRNPC, UTP25, IDH3G, DUSP11, NEBL, DDX28, SURF6, PHF14, SLF1,
TRIM16, TUG1, TMC4, LOC100506713, VTCN1, HARS2, STK25, CDK18, UBL7, MIR4453, MED14, PTPN18, EDF1, APRT, B9D2, DYNLL1, SNORD59A, AKT1S1, ATP6V1D, ANKRD40, MYH10, LMNB2, DPY19L3, ARPC5, PCCA,
ZSCAN29, JADE2, PITPNC1, DHRS7, MYO6, CPEB3, INSIG1, BUB1B, CHD6, ZNF589, ZNF271P, SLC25A46, COPS4, RBCK1, MOAP1, AGPAT2, PDE9A, TDRD12, MLXIP, SNORD54, KCNK6, SERTAD1, TMEM79, SERF2-C15ORF63, CNN2,
TSN, ALOX15P1, ZNF3, ALG8, DNAI1, DPY19L4, SLC25A51, SLC60A2, ZNF83, RBBP5, LOC554206, MRPS10, NDUFA3, MTHFD2L, SRRM2, ORC1, WRNIP1, C22orf46P, NUP98, C5orf63, LRRC37A3, EFL1, SNX17, TNK1, ZBTB47,
FADD, SNORD75, COASY, MGAT4B, LOC143666, SNRPC, XPO4, ZFYVE1, POLE, AKAP10, SLC35A4, COQ10A, ABCB8, RPIA, FRA10AC1, ZFAND3, COMT, IMMT, MTMR2, RPS11, TRMT5, TLE6, SNX15, ARRDC2, RSL24D1,
SMYD4, AP2S1, MYO10, MIR1229, TNRC6B, RPP25, LRRC1, AXIN1, BAG3, PSMA3, WDR6, HDGF, TM9SF3, WDR11, GPI, ZNF230, CACYBP, TSTD1, POLD1, MAPK8IP3, ZFP64, SDHAF1, BFAR, ESYT3, PYROXD1,
TESC, CNEP1R1, INVS, DARS2, TMED2, MIR3199-1, MIR124-3, CALR3, NOP9, APBB3, PRECSIT, TRAPPC14, SNX27, ZNF606, SSBP2, RPP40, HARBI1, PALS1, ETV3, ENTR1, SOWAHC, DUSP22, PLPP2, CDK8, BYSL,
PPDPF, SNHG11, TRIAP1, MVK, SLC25A53, E2F7, ITSN1, GDAP1, RABL6, MAST4, NFKBID, HMGCL, VANGL1, SNTB2, MAD2L1, DEMA1, WRAP73, UBN2, SLC35F5, FKBP9, ZBED5, TMEM60, STK24, FZD1, TOP1MT,
WDR37, TUSC2, ARL15, RBSN, STK16, ZNF747, ZNF367, RIC8A, PRKDC, GPATCH8, POLA1, PSPH, ERCC3, WDR87, IKBIP, SUPT5H, ZHX1-C8orf76, ACTR1B, CEBPZ, DSP, ANKRD13A, USP19, SFXN3, PRKCE, GOLIM4,
ZNF396, RITA1, TATDN3, TRAPPC2, ARB2A, LYSMD1, TMEM175, CRK, SSRP1, CCDC6, PSMG1, NIPAL2, PTGES2, RPH3AL, TADA3, NSD3, NUCB1, TTLL5, ZNF32, RUNDC1, VCF2, COX5B, MOCS3, PRICKLE3, TRIM2,
SERP1, SFXN5, FBXW7, KLHL12, LRCH1, GSTA4, SPRY2, MDM4, NOP14, PPP2R1A, QRSL1, FUS, ZDHHC16, ITCH, PPP2R3B, SPG21, ULBP1, TDRD1, TSHZ1, NIPA2, ZNF576, MIR4795, COPG1, CCDC92, UACA,
RNASEH2C, DYNC1LI1, ZNF672, YWHAZ, DDX55, GTPBP10, NMS, HEXIM1, DNAJC9-AS1, LOC100128531, GTF3C1, SLC46A3, NGRN, IFT80, EOLA1, TMEM208, SWT1, TSNAX, LDAH, PARD6A, FBXO32, TTC7A, ZNF837, RPL13AP5, TMX2-CTNND1,
RSAD1, MRPL28, TPX2, FANK1, R3HCC1L, ERMP1, ANKRD24, MAGEF1, ZCCHC10, TRAPPC8, ABI1, MAN2B2, MAFK, SCML1, GGH, ZDHHC21, PPRC1, MCL1, TYW3, EEF2, PSMD3, SUCLG2, SLC7A6, CCNI, PAM16,
HSPD1, STRIP2, CSNK1G2, ALDH3A2, ASB8, FASTKD2, C7orf25, TDRD7, AP3M1, SPATA17, HSCB, MCRIP2, COPS6, RTF2, RIF1, ZNF10, FAM24B-CUZD1, BDNF-AS, TMEM229B, DDX5, IRF2BPL, FKBP1A-SDCBP2, CCT6A2P, PODNL1, SNRNP48,
SF3A1, IL18, BANP, MED7, RANBP10, IST1, SIKE1, GADD45G, PAICS, STK17A, DNAAF8, ZNF281, LINC00339, SLC35B2, ISOC1, LYRM4, ZC2HC1A, NCBP1, ZNF251, PLA2G6, GEN1, PDIA6, COXFA4L2, RER1, LOC648691,
RNF5P1, EPHB6, MAF, PVT1, LINC01621, GAS5, SPIN3, ARFIP1, GPRC5A, HACL2, SNHG9, VPS39, ZNF257, PMS2, TMEM44, MIEN1, COA8, ALDH16A1, ZNF585A, STAP2, ZNF74, HSF2BP, METTL17, CDC42EP4, UBE2I,
PPP3CB, MIR210HG, PMM1, CPEB4, IGF1R, RABL3, DCUN1D3, LNPEP, NEK4, ZSCAN2, PDIA5, CA13, ZDHHC14, TMEM258, BUD13, TOR1AIP1, HLCS, ASF1A, EEF1AKMT1, ZNF394, GEMIN5, PLSCR3, ASPH, GGCX, LRCH3,
MLLT6, DHX30, G3BP1, UBE2B, COA4, APAF1, SNORD45C, LOC100630923, FAM193B, TRMU, WDR81, H2BC4, SOCS2, LOC339803, MCM3AP-AS1, NUDT12, ARF6, SEPTIN7, MDH1, MEF2D, GSN, RYK, TOP3B, ACTR3B, GXYLT1,
EIF5B, METTL25, HNRNPLL, ZNF646, RABGAP1L, RFX1, ZBTB26, LOC100507217, KLF4, TPRN, ZKSCAN1, POLR1B, SLC38A1, DFFB, SUPT7L, KIF2C, TP53I13, SACK1E, KLF10, MARVELD3, DHRS4, GABPB1-IT1, ZFAS1, TMTC3, FIBP,
MIR4651, PAN3, SEC14L1, CCT2, TUBGCP3, FAM184A, RPS19, RB1CC1, ARL13B, DHX57, GPATCH3, DPH6, SLC7A6OS, POLR1C, MLEC, FAM13B, FARSA, NELFCD, PIK3CA, PLA2G4B, LRRC47, EML3, PRH1-PRR4, SLC25A24, RILPL1,
C19orf73, TIGD4, TCEANC2, WASH2P, ZBTB49, TRIM8, ASB3, INTS5, ORC4, WDR5B, SGO2, RAD51L3-RFFL, ZNF431, MIR3191, MDP1, PDCD6, NPC1, TGDS, CDK9, NEDD4, DBI, ZNF84, SLC25A25, SLC12A9, BRWD1-AS1,
PNO1, EIF2AK3, DCTN6, ZC3H12A, IPPK, ELK4, PWWP2A, MTERF1, ZFP69, VCL, RPL36A-HNRNPH2, AP2A1, CYB561D2, GMIP, KDM4A, ATRAID, CFAP251, PDCL3, KCTD5, CENPK, FAAP100, SLC27A3, LOC100287042, ZHX1, ATP6V0E1,
LRBA, ZBTB7A, VGLL4, SMPD3, FYCO1, MAP4, ATAD3A, NMBR, ARHGEF1, POLR2M, EIF6, PEX13, HAUS6, GMPS, SMPDL3B, RBBP9, BACC1, DDHD1, TLE4, SNX30, DNTTIP1, EEA1, INPP5B, NIPBL, FRMD8,
FUT2BP, C2orf69, RNU12, RCOR1, CETN2, CIDECP1, MYC, MAP9, DRC12, PEF1, ETFRF1, EPM2AIP1, FNTA, SMG5, CAST, POLK, PPP1R12B, CCNDBP1, EIF3D, ARMCX5-GPRASP2, TM9SF1, COA3, WDR1, MRPL12, REPS1,
THAP7-AS1, TRAK2, MTAP, SAMD12-AS1, ZNF600, ATG12, FAF1, PLEKHG3, SHB, EPS8, SNHG12, TCP11L1, PPAT, PHF1, DKFZP434J0226, ARL5A, ARL2, TAF12, BORA, MIR3651, OGFOD1, BLOC1S1, CEP15, FAM201A, PCNT,
TMOD1, APEH, NR2F6, ATXN7, GOPC, PSMD9, PGD, ECHDC2, RPL11, TP53TG1, RAB8A, BTAF1, UFSP1, SAMD4A, VMAC, WIPI1, CLPP, SNU13, HAPSTR1, LOC100630918, MIB2, MRPS30, EGR1, NUFIP2, LOC100507634,
NFKBIE, OSBPL2, CAP2, SMPD2, GPAT4, SACK1G, ENTPD2, PRR13, UBE2S, MTFR2, BSG, ATG5, ZNF766, F2RL1, TOPBP1, MGAT2, TRMT11, KMT2D, CDC26, TEAD3, SLC25A44, CCM2, LOC100130987, SNX9, PAXIP1,
PRICKLE4, MARS2, SPATS2, ZFAND1, RAB34, DDX39A, ZBTB5, COMMD10, PPM1L, BCL2L2-PABPN1, TUBA1B, PEDS1-UBE2V1, RBBP8NL, SMARCA5, PREP, IRX2, EHD1, ISCU, NFAT5, UPF3B, SLC49A4, ZNF547, RETSAT, IPO4, EFCAB11,
TMEM184A, ZEB1, PPWD1, TMX1, CCDC9, NUDT9, ZNF112, TFAP4, NFYA, USP1, YTHDC1, KANSL1L, CGGBP1, NCOR2, PRPF31, C17orf75, TBC1D17, ZBTB17, CCDC71L, POLR1D, TMED7, RAP2B, MRPL9, DHTKD1, LRP6,
CALCOCO1, MTRES1, H6PD, HAUS1, MARK2, FBXL19, RIC1, LRSAM1, VPS35L, EML6, WDR19, TLNRD1, SPOCD1, PDP1, CCPG1, SORT1, RCCD1, LAMTOR1, DPM2, LINC01465, DOCK8, RGL1, TRMT2A, SLC35A1, MTF1,
POLR3F, SNORD60, UBE2E1, MIR3613, NPFF, DDX39B, LTN1, MISP, SURF1, RFNG, EIF3L, ANKRD20A5P, MORN1, C11orf52, VCF1, LOC286190, MAEA, FAAP24, PRKCA, FANCL, AP3B2, PGP, EFCAB7, DAGLB, RPS13,
EEF1A2, POM121, ANAPC7, CEP20, NSUN7, STT3B, YIPF3, ZNF70, PIP4P1, C9orf43, GPR87, MIR24-2, TOMM5, PCYT1A, MCUR1, CROT, LMNB1, SFSWAP, MIS18BP1, FMN1, ZNF280D, VCP, CD2BP2, MANBAL, WDR7,
PARP6, TBCE, TIMM8B, HOXC4, PWP1, ZBTB3, ELAPOR1, STK11, PIGF, DERL2, NEFL, USP43, TSSK6, TSACC, SLC39A11, PCM1, DCP1B, NFKBIA, DEPDC5, RBM33, YIPF4, RAD1, TESMIN, OSER1, CISD3,
NEK2, FUZ, SLC25A16, SWI5, ZNF252P-AS1, TMEM219, SNAPC2, SKA2, SMIM8, CTSL, ERCC4, MAFG, AP1M2, NFX1, TNRC6A, DTYMK, HACD2, CAPN10, MAP4K3, SSU72, PRUNE1, SNORD95, IPMK, P4HB, CDK2AP2,
SLC38A9, TRAF3IP2, ENO1, RCC1, DELE1, PER1, APPL1, PPP1R13L, ZNF239, TSEN15, TXN2, AP1G2, UFL1, TTLL3, SERBP1, UQCR11, PEX14, DDX56, MSH6, ZNF879, PSMC4, ZNF318, FRYL, ABCC4, LOC100289511,
DHX9, CCDC126, LMBRD1, SYAP1, BAX, CTSA, SCAF4, DICER1-AS1, ENTPD6, DRC9, LOC100289230, SLC25A38, CDC6, MFN1, EDC3, LYRM7, ATAD3B, LIAS, TSNAX-DISC1, NDUFS4, DNMBP, PPP1R8, THAP12, THEM6, RND1,
NRSN2, QRICH1, ZNF235, SCAP, PCBP2, SNRPE, PLAUR, MRPL20, ZNF761, TMEM72-AS1, SLC38A12, SENP7, RUNDC3A, PAAF1, AP5Z1, MZT2A, UBE2N, NMRK1, MUS81, ABRAXAS1, TM7SF3, NCKAP5L, NR4A2, CHKB-CPT1B, NDUFB4,
ZNF33A, ZNF419, MRPS18C, MIR92B, PEX26, CDK13, SNRNP27, C9orf78, ADIPOR2, AFG2B, G6PC3, RNPS1, ITPR3, SRP72, UQCRC2, APPL2, PPIF, ARL6, GPATCH2L, FAM89A, THAP9, YIPF1, NAGLU, NAB2, CAPN15,
COX5A, THBS3, LOC100507557, RASGEF1B, ODF2, KATNIP, NAGPA, LINC01816, FOSL1, RAC1, NUDT6, EPN1, ELAC1, NOL12, PDLIM5, HINFP, HMGCS1, PCDHA8, TMEM186, TMEM65, IRF3, ZNF616, ZBTB1, LRRC49, DPM3,
GLYR1, RPL39L, DBP, SLC25A21, RNF126, PLCL1, CRIPT, PTP4A2, NAPA, MAP3K8, ANKRD22, RSL1D1, MEIS1, MYNN, EXD1, PA2G4P4, POFUT3, C18ORF21, HSP90AB1, DRAP1, SIRT1, UTP18, IFT20, RNASET2, UQCRQ,
ITM2C, HEATR5A, ZGPAT, HIBCH, INPPL1, WWTR1-AS1, LKAAEAR1, RPAIN, ZNF107, ZNF212, ZFYVE26, ZNF267, ANAPC1, SARS1, FAF2, ANXA9, ATF7IP, RBBP4, MUTYH, BNIPL, POLR1A, ARL6IP4, TXNL4B, ZFPL1, ZNF319,
METTL14, RAB24, ANKRD16, MED15, AASDH, NDC80, COMMD5, WDR26, BET1, SYNGR2, WDR76, ABCB9, ZC3H4, ABHD5, S100P, BCL10, ZNF277, UBE2G1, PACS2, AFTPH, SNX3, GRB2, B3GALNT2, COX7A2L, IGFBP6,
MIR4664, PFKL, TRMT112, CHD3, CFAP20, ALAD, MTX1, ITPKC, CCDC43, RWDD3, TOMM40, MARVELD2, TMEM17, PA2G4, E2F3, ZER1, CREM, ERF, ZNF860, RPL29, TAF8, ATPAF2, BCL2L2, INSR, SFI1,
ULK3, ZNF275, PRR7, RBBP8, CDCA8, MTHFS, PIGO, RAB43, LEO1, MEN1, RPL12, RAP2C, RDH13, KNOP1, NFKB1, MBOAT1, GTF3A, HCG25, FXYD3, DNAJC10, MMAA, TMEM43, EXOC1, FPGT, SYNGAP1,
MSTO1, GNAQ, BCAT2, TMEM167A, ABCC10, SDAD1, SLC20A2, DIPK2A, KLC1, NCOA4, POMP, PEX6, MCM2, FEZ2, SPOP, ZNF324, PHKA2, SCFD2, ZNF75A, SHKBP1, SPNS1, PDRG1, LOC284648, STARD7, SNORD24,
MEPCE, SETDB1, H4C1, CEPT1, RIOK1, TRPC4AP, FLJ30679, SNORD37, TBC1D14, RPL36A, PDIA4, LMNA, LPCAT4, STX10, GCA, NUBP1, ARID2, LIPH, KLHL15, CHCHD5, NUP214, LOC100505549, WDR25, PEX3, YDJC,
ATAD2, TCTA, ZNF546, CDC42BPG, ZBED8L, CWC25, XBP1, MMAB, RHOT2, ZCCHC9, ZNF597, AAR2, LOC730102, MAP10, FKBP4, S1PR3, SLC44A1, GMNN, RSF1, PAQR4, FRS3, ZNF768, DDX46, CDC40, CWC15,
PGS1, EPRS1, GPR157, GOSR1, XPO5, ZNF561, MTM1, RSPH3, LOC100134368, TARBP2, MOSMO
